Organism: Homo sapiens
Source: Gene Ontology annotations
Aspect: biological process
Evidence codes: IDA direct assay; NAS non-traceable author statement

Genes annotated directly (10):
- CHMP2A (charged multivesicular body protein 2A): involved in, NAS PMID:20588296
- VPS4A (vacuolar protein sorting 4 homolog A): involved in, NAS PMID:20588296; NAS (happens during membrane organization) PMID:28242692
- CHMP7 (charged multivesicular body protein 7): involved in, NAS PMID:20588296
- VPS4B (vacuolar protein sorting 4 homolog B): involved in, IDA PMID:18687924; NAS PMID:20588296
- CHMP1A (charged multivesicular body protein 1A): involved in, NAS PMID:20588296
- CHMP5 (charged multivesicular body protein 5): involved in, NAS PMID:20588296
- VTA1 (vesicle trafficking 1): involved in, NAS PMID:20588296
- IST1 (IST1 factor associated with ESCRT-III): involved in, NAS PMID:20588296
- CHMP1B (charged multivesicular body protein 1B): involved in, NAS PMID:20588296
- CHMP2B (charged multivesicular body protein 2B): involved in, NAS PMID:20588296

GO term: ESCRT III complex disassembly
The disaggregation of an ESCRT III complex into its constituent components.
Identifier: GO:1904903
Parent terms: is a ESCRT complex disassembly
